Organism: Homo sapiens
Source: MSigDB 2026.2.Hs, Human Phenotype Ontology

Members (24):
PPFIA3, MPZ, DOLK, MED16, SCN2A, CLCNKB, DLAT, PHEX, TTC5, AHDC1, BSND, JKAMP, COL12A1, ALMS1, IFT140, CLCNKA, KIDINS220, DPM3, ZNF407, GAA, PPP2R5C, DNM1L, SDHB, ITPR1

Gene list: HP_DELAYED_ABILITY_TO_STAND
Delayed ability to stand. A failure to achieve the ability to stand up at an appropriate developmental stage. Most children begin to walk alone at 11 to 15 months of age. On average, children can stand while holding on at the age of 9 to 10 months, can pull up to stand and walk with one hand being held at 12 months, and can stand alone and walk well at 18 months. [PMID:23321410, PMID:27354457]
Exact source: HP:0025335
